Gene set: 16368891-TableS2
Species: Homo sapiens
Database: Harmonizome dataset GeneSigDB Published Gene Signatures
Study: PMID:16368891
Link: http://genesigdb.org/genesigdb/signaturedetail.jsp?signatureId=16368891-TableS2
Set type: PubMedID
Association: gene-PubMedID associations by PubMedID of publication reporting gene signature
Measurement: association by data aggregation

Genes (23):
- ACP5 (acid phosphatase 5, tartrate resistant)
- APOC1 (apolipoprotein C1)
- ATP6V0B (ATPase H+ transporting V0 subunit b)
- BCL2A1 (BCL2 related protein A1)
- C2 (complement C2)
- CEP164 (centrosomal protein 164)
- CHI3L1 (chitinase 3 like 1)
- CTSD (cathepsin D)
- CTSK (cathepsin K)
- DSG2 (desmoglein 2)
- ERLIN2 (ER lipid raft associated 2)
- FHL3 (four and a half LIM domains 3)
- ITGAX (integrin subunit alpha X)
- LGALS3 (galectin 3)
- LHFPL2 (LHFPL tetraspan subfamily member 2)
- LILRA2 (leukocyte immunoglobulin like receptor A2)
- METTL9 (methyltransferase 9, His-X-His N1(pi)-histidine)
- NCF2 (neutrophil cytosolic factor 2)
- PLD3 (phospholipase D family member 3)
- TNFSF13B (TNF superfamily member 13b)
- TRAM2 (translocation associated membrane protein 2)
- USP47 (ubiquitin specific peptidase 47)
- WDSUB1 (WD repeat, sterile alpha motif and U-box domain containing 1)
